Organism: Mus musculus
Source: DIANA-TarBase v9

Targets supported by HITS-CLIP (6):
H2bc13 Ubc Epc2 S1pr3 Foxp1 Rock1

microRNA: mmu-miR-201-3p
